Organism: Homo sapiens
Source: Harmonizome dataset DisGeNET Gene-Disease Associations
Set type: disease
Association: gene-disease associations curated from genetic association studies
Measurement: genetic association by data aggregation from genome-wide association and other genetic association studies

Genes (55):
- ABCA7 (ATP binding cassette subfamily A member 7)
- ALB (albumin)
- ALDH2 (aldehyde dehydrogenase 2 family member)
- APP (amyloid beta precursor protein)
- AR (androgen receptor)
- BDNF (brain derived neurotrophic factor)
- C9orf72 (C9orf72-SMCR8 complex subunit)
- CCN2 (cellular communication network factor 2)
- CD200R1 (CD200 receptor 1)
- CHCHD10 (coiled-coil-helix-coiled-coil-helix domain containing 10)
- CHMP2B (charged multivesicular body protein 2B)
- EBPL (EBP like)
- ELK3 (ETS transcription factor ELK3)
- ETFA (electron transfer flavoprotein subunit alpha)
- FMR1 (fragile X messenger ribonucleoprotein 1)
- FTL (ferritin light chain)
- FUS (FUS DNA/RNA binding protein)
- GALNS (galactosamine (N-acetyl)-6-sulfatase)
- GRM2 (glutamate metabotropic receptor 2)
- GRN (granulin precursor)
- HCRT (hypocretin neuropeptide precursor)
- HGSNAT (heparan-alpha-glucosaminide N-acetyltransferase)
- HTR2A (5-hydroxytryptamine receptor 2A)
- HTR3B (5-hydroxytryptamine receptor 3B)
- LRP1 (LDL receptor related protein 1)
- LRRK2 (leucine rich repeat kinase 2)
- MAPT (microtubule associated protein tau)
- MUC1 (mucin 1, cell surface associated)
- NR3C1 (nuclear receptor subfamily 3 group C member 1)
- OPRM1 (opioid receptor mu 1)
- OXA1L (OXA1L mitochondrial inner membrane insertase)
- PDYN (prodynorphin)
- PRKCG (protein kinase C gamma)
- PRL (prolactin)
- PSEN1 (presenilin 1)
- PSEN2 (presenilin 2)
- PVALB (parvalbumin)
- REN (renin)
- ROBO1 (roundabout guidance receptor 1)
- ROBO2 (roundabout guidance receptor 2)
- SLC6A4 (solute carrier family 6 member 4)
- SORL1 (sortilin related receptor 1)
- SPAST (spastin)
- SQSTM1 (sequestosome 1)
- SST (somatostatin)
- TARDBP (TAR DNA binding protein)
- TBK1 (TANK binding kinase 1)
- TGFB1 (transforming growth factor beta 1)
- TMEM106B (transmembrane protein 106B)
- TOMM40 (translocase of outer mitochondrial membrane 40)
- TREM2 (triggering receptor expressed on myeloid cells 2)
- TYROBP (transmembrane immune signaling adaptor TYROBP)
- VCP (valosin containing protein)
- VIP (vasoactive intestinal peptide)
- VPS13A (vacuolar protein sorting 13 homolog A)

Gene list: Social Disinhibition
Link: https://www.disgenet.org/browser/0/1/0/C0424296
